amino
Homo sapiens, Harmonizome dataset GeneRIF Biological Term Annotations

Set type: biological term
Association: gene-biological term associations from literature-supported statements describing functions of genes
Measurement: association by literature curation

Genes (1360):
APOA5 NPPB BICD2 LY9 HAMP KRT17 PCK1 LARS1 SLC22A1 VHL SLC18A1 RTN1 CAT PCSK9 CRB2 HBB LHX3 CBS CTXN3 HCN1 CLCN5 DES MCHR1 OTC CAMKK2
LTA4H MCOLN1 S1PR1 XIAP DEK HCRTR2 WNT5A BAK1 ACE2 NIPA1 FBN2 PILRA MMAB AKR1C3 INSR SLC13A3 RPS2 TP53 MAP2K1 CCL15 EXOSC10 GABRB2 GGCT SLC22A5 EPPIN
SLC7A10 MFGE8 KRT14 SART1 PURA MT-ND1 ITGB2 KCNJ11 SLC6A19 PINK1 PAH ACHE TNIP1 A2M IRF3 SUOX MMP12 NENF USH2A PTGER3 PLG OPTN CDA CDK5R1 VIM
SDHB KDM3A LGALS1 GPC3 BCR CHEK2 SIN3B GRM1 TNF GRIN1 GFER BACE2 IPO5 MDS2 SLC6A14 F7 OAZ1 PLAUR IREB2 OR1A1 ACADS RHOU SERPINB3 ST8SIA2 OXSR1
PTGDR MPO CDC34 HABP2 ING3 PPARGC1A EDA CCL19 FLNA CBX5 NRP1 CXCL16 KMT5A LSP1 HSF2 POMGNT1 ATM MT-CYB PDCD6IP PDE5A FCGR2B SNRPA CFTR PTRH2 VWF
HPBP SRD5A2 MCM3AP RPS3 CLCN1 ESR2 ALPL PCSK5 PTMA BCAT1 CNOT11 SEBOX PLAU SERPINA7 ROBO3 HJV H3-4 AIMP1 PPP1R2C BUB1 SLC29A1 MUC3B TOPBP1 PARP1 HLA-DQA1
GLA PLK1 MITF EIF4G2 MT-ND2 ESR1 EGR1 WNT7A DAPK1 BRD4 CD14 ITGA2 APLNR ADRB3 HERPUD1 APC KPNA4 CX3CR1 TAS1R1 SEC14L3 IL22RA1 ME2 SMOX SERPIND1 P2RX1
NCAM1 NPY2R NUS1 SLC6A4 MTA1 CAV1 PTHLH CD81 IGF1R PPEF1 HSPE1 CHD3 FOXO1 MC1R TFAM BID SPTLC1 SLC22A4 GJB2 KDM6B SLC47A1 RGN GYPC SYNE2 AFP
CDK8 TMPRSS3 CYP2C19 GRM3 LIPA HPSE LPAR4 PEX19 EIF2AK4 PITX2 SLC1A1 ROMO1 SLC36A1 MAP1LC3A NDP EWSR1 CYB5R3 SLC7A11 ARHGAP35 TOR2A PSG1 DUSP18 CASP8 GBP1 ANAPC16
FGA RAP1GDS1 DNMT1 SELPLG GAPDHS GLE1 TARDBP TRPM6 THRB KLHL12 HLA-B CSNK2A1 RHEB ABCC1 SRA1 NDUFS1 IGHE IL1B CD177 NONO MAPK8 NCR1 AMACR CD3G IL18
BCL2 ADARB1 SNCA CNTF PTGS2 KRIT1 KISS1 CALCR CALR FOXP2 XRCC6 MET BUB1B PDHA1 IGF1 HBG2 GABRB3 REXO1 SRP72 SLC46A1 NBR1 MYO7A MAP4K3 CTSK HYAL4
MAPK3 PCSK7 EYS OPHN1 SGMS1 CD36 ETV5 NR1H4 PIK3CA COL1A1 TNNI1 GALNT3 CCNT1 CAPN3 DRD3 ASIC1 RND1 F10 PANK2 PMAIP1 KLRF1 ADORA2A F8 SIRT1 IGF2
ST8SIA4 BAX ANXA6 IFNGR1 PRF1 EXT1 IL22 POR SUMF1 RYR1 ALOX15B BCAT2 PPARA CABIN1 TAB1 COX18 SLC38A4 ERAP2 SOD1 KLK15 FECH GNAQ GLDC FGFR1 PTPN11
EEF2 PDZK1 CD4 USP8 TECTA SCARB2 ITGA1 FGFR3 SGMS2 GLYAT IDS CTLA4 HTT CD46 TRIB3 SULT2B1 SGK3 ENAM RYR2 CD44 BACE1 ITGA2B CHRM1 TMSB4X ADRB2
BRD7 KPNB1 NFE2L2 MYH7 CFI TDG MS4A2 GLI2 UBQLN4 HPX SLC5A5 DDIT3 BRIP1 IL2 IRS2 SPTA1 FFAR3 USP9Y CDK4 TGDS GNAS ATXN3 SLC26A4 BDNF RGS2
SOCS3 PLD1 ADIPOQ NEUROD6 CP P2RX4 ARHGAP5 EGFR MASP1 SLC10A4 ASL SLC2A9 CTNS MT-ND5 ROCK1 NFU1 KCNQ3 LTB4R2 SLCO1B3 BLOC1S1 PDGFRB SH2D1A FCN2 TSC1 CCL21
ALPP IL1R2 IDUA CASP9 MEF2C MECP2 PI4KA KALRN MBL2 CYP11B2 ABO PKN2 PSMC4 IFT20 CNOT10 THRA GRM8 MCOLN3 STAT5B IMPDH1 BCAM B2M IPO4 FOXC2 TPP1
GNAI1 RPA1 PTEN ATP7A PPP5C MPC1 TMX2 ENPP1 LRP5 MAPT HPRT1 MRGPRX2 AVPR2 XRCC1 MGLL AIFM1 UCN2 OGG1 TNFSF13 HSPA8 HRH1 SNX33 CYLD NUDT1 NCK1
COMP AOC1 POLB TSC2 RAD51 RTN4 ASIC2 RUMY1 CA4 LGALS3 AADAC FGF1 GNE PKD1 OR1A2 ACTG1 ALMS1 LHCGR TPO SGK1 GPRC6A PIAS3 MT-ND4 NPC1L1 AMBP
SOCS1 NPHS1 CACNA1A PROKR1 RCAN1 PRKCG CXCL8 LARGE1 CD3E CST3 CD1E WFS1 VTN SLC12A8 EPM2A PLOD3 ERBB2 AHCYL1 ARL5B NR1I2 PORCN MYOC CDK5 SPAST TMOD1
GKN2 TOP2A KEAP1 ADAMTS13 XPA RET NAA80 SYK SMARCA5 CLCN4 MC4R COQ2 ITGB5 ITGB3 RP1L1 TSHR MUTYH MTHFR PECAM1 GJB4 ERH NASP SP1 CD207 EDN1
DUSP16 FN1 IGHD PPP3R2 SAT2 RANBP2 RHD HLA-C MYC TNFSF10 KCNMB4 RAD51C ARL2BP LAT PPP3CB INHBE SULT2A1 PRG3 PSMC3 TLR4 ARG1 IGFBP3 LPL EIF4A3 SMYD3
SCN1A CRYAA LILRA2 SAA1 GPIHBP1 PIK3C3 MEF2A AP3B1 ORAI1 RUNX1 HRH3 LMTK2 TRHR CFB EPOR CCR5 CXCR1 KRAS ARL6IP5 FGD1 ARHGEF11 CR2 KLRG1 G3BP1 DYSF
CTSC ATF3 APOE SLC7A9 ADRA2C HSP90AA1 ORM2 SOX3 TRPM3 GPX4 PUS1 PROC POLH IL17A INPP5B MLH1 OPRM1 CFHR1 SGTA ABCB5 TRPS1 PEPD KMT2A SLC12A5 IFNL3
SLC30A8 TBXA2R FTO AGR2 FOXC1 PXN CLN3 ATP6AP1 NCF2 TNK1 MYH9 TAS1R2 REN STAT2 XCL1 SLC25A20 C1S CRYBB2 F5 DIO2 ATF5 CD55 BPHL STAU1 S100A1
APOBEC3G PDHB CLRN1 NF1 ZBTB7A CFH CA1 AXIN1 YWHAQ TESC RCBTB1 AQP3 KCNJ5 DOCK1 HBA1 CYP21A2 RHOV SLC9A1 MSTN NLGN4X GLB1 PHETA2 POU5F1 IL6 APEX1
TLE5 IGF2R GATA4 CHRNA4 APOBEC3F NR0B1 PDGFRA MDM2 MCRS1 SECISBP2 RUNX2 LIPH SLC13A1 THOC7 TGFBR2 MOG CIITA SLC9A3 ABCD3 NR1I3 DKK3 DRD5 VCAN PAX6 GTF2I
LY96 COL17A1 CTSZ RBX1 DKC1 TNFRSF1A CCL5 S100A8 PFKFB2 ITSN1 DLD BCL6 KIR2DL2 HFE TJP1 IGHMBP2 RPS6KB1 MICB MAPKAPK3 KCNJ2 ATF2 APC2 SEL1L IMPACT NOG
GCG TGS1 CDK18 HCN4 SNX9 AQP10 KDM1A P2RX3 MAP1S ADGRV1 MMP2 TJP2 ITPA PRORSD1P VEGFA UBE2L3 SHOX SCNN1G ARID3A TCERG1 PPL SFRP2 LCAT SLC44A2 JUN
YWHAZ C5AR1 HDAC9 SLC7A6 GATA1 OLFML3 PTH SARM1 ERBIN DDC CTSL SFTPC ATRX GPR42 EIF2AK2 LBP ADRA1A TGFBI CD3D SAT1 ABCC4 VAMP7 MIA UCP2 PRPS1
MAPK1 SMG6 BCOR TNFRSF13C ERBB3 SLC15A2 PPOX LCLAT1 IAPP SLC2A1 GCK CHRNA9 ASF1A IQCB1 EP300 AZU1 FKTN PROCR NR1H3 GABRB1 TP73 NOD2 FPR1 CPT1B CAV3
GCLC TP53BP1 GTF2B LDLR MT-ATP8 TAP2 NOS2 JAK2 TLR2 SLC1A3 CTSB SACK1H SLC7A1 GSK3B PPP1CA NPR2 ABCC8 TRIM5 COL1A2 DICER1 CHST6 POLK CHSY3 OCRL HCN3
AZGP1 F13B NOS3 PMEL ACVR1 PIK3R3 SQSTM1 MEFV ABL1 GDF15 RACK1 ARRB2 LAMTOR5 GPT2 HLA-DRB1 GRIK1 KCNA4 F9 CXXC1 TGFB1 PRKCB PSEN1 SLC29A3 HMX3 PIP5K1C
IKBKB APOB DHX35 SMO MSH6 FURIN MX1 ABCG2 ITK ATF4 PDCD6 TAS2R4 KCTD5 FBP1 CAPN1 PDE6C GALNT8 PKM BRCA1 COQ9 MMP7 MVK POLL KCNA5 LGALS14
IL33 HLA-DPB1 CHST14 VANGL1 ZMYND11 ERVW-1 ZFPM1 MYH11 HSPD1 FYN LDLRAP1 TNIP3 STAT5A DPYD SLC1A2 MSH2 VDR FOXE1 IL12RB1 MECOM COL9A3 POFUT3 KLK2 KLK3 HLA-DRA
MYOZ2 BPI HIF1A MBP ERBB4 FBXW7 STIM1 SLC48A1 CASR ADCYAP1R1 CYBB ALB ABCA1 NR4A2 C1R SELENOT TRPV6 TRPM2 APBA2 EIF5A TNFRSF10A GABBR1 INS TAP1 LRRK2
KCNQ1 CYBA PKP1 ITGAL KCNN4 FGFR2 PI16 CD28 TOR1AIP1 CXCL12 CXCR4 BGLAP PPM1K SKP2 CDH23 KLK1 SLC25A29 RAC1 QRFP PTGFR GPX1 S100A4 UGT1A9 PPP2R1A FGFR4
RPTOR RAD23B GTF2E2 GHRL USP25 PLA2G3 APOA1 PPP2CA AGRP RAB27A COL25A1 RAD51B TRAF6 SCN5A TPMT THOC5 SLC4A1 FPGT SLC19A1 TRB WRN CEBPB AKT1 IPMK VDAC1
TNRC6A ADRB1 ST13 PBX1 SFTPD RBP4 CDKN2A COX19 GYPA ULK1 FSHR PTPN22 SCML2 RDH5 IKBKG COL3A1 S100A7 GUCY2D KISS1R SLC4A4 AGA DHCR7 HNF4A GRIN2A SLC5A4
UTP20 APOBEC3B TALDO1 NBN PRTN3 UGT1A6 EIF4EBP1 SLC26A3 ASNS AGXT SLC52A3 BBS1 GDF9 DAG1 RIGI ADAM17 PRKAA2 SEC24C AGO1 MCHR2 CDCP1 SLC29A4 XDH PDLIM2 CDK11B
UNC119 FSHB PRSS1 VASP TLN1 DIAPH3 RCHY1 HRAS HLA-A GFAP PIN1 ANK3 MPL TCL1A CYP1B1 SOD2 PSEN2 STAB2 TIMP3 NUP62 FIS1 CD209 CT47A11 GCKR SLC6A15
PCK2 VSX1 NAT2 BIRC5 CERKL MT-ATP6 CMKLR2 LRP1 SLC22A2 LMNB2 ZNF266 TLCD3A RPGR CTBP1 PDE6B HSPA5 CTBP2 ELMO1 UBIAD1 CDKN1B TLR3 PRMT1 GABRR1 AQP4 CIDEA
CLIC1 PMP22 TTR CPSF6 SUMO1 SLC3A2 SRP68 PON1 SLC10A1 RND3 CCR4 SPIN1 UBN1 CPO HMCN1 CYP2D6 PLN PROS1 ACTN1 SGK2 DKK1 CTNND1 SLC7A5 SLC1A4 DRD2
SAP30 TTK CSNK2B TSPO PTGER2 WAPL RCOR1 SCNN1A EIF2B4 CD1D SH3BP4 HABP4 GLUD2 CYGB MGMT PPARG ERAP1 IDO1 GLS2 STAT1 YWHAG FOLH1 TACR2 HMG20B CTNNB1
MC3R PAK2 CACNA1C RAP1A KIF21A RUVBL2 CREB3L4 CYP2C9 CNR2 PLSCR3 ADCYAP1 SLC36A4 GJA1 FLCN PEX5 PLEC ORM1 PRKN ANXA2 FGG PROKR2 PRDX3 SACS MYL3 LEMD3
CAMP CDK3 ANK2 CTTN ADA SGCE FBXO32 GP1BA TP63 APOBEC3H CDH1 MPZ HCN2 GAS7 CYS1 ADRA1D PRKAR1A ETV6 HMGB1 CCM2 TTN DYNC2H1 PRNP CDKN1A BRCA2
LMNA DHDDS NPTXR GDF5 HSD3B1 F12 GCGR RAG1 AAAS P2RX7 CRP CASP6 SETD7 CA2 CBLL1 DHFR SCNN1B TUBB4A LAMTOR4 CHRNA5 CTSD DCK SLC1A5 FOS PDHX
LTC4S MEN1 MCCC1 SPHK1 ACE PAK4 MSR1 GSTT1 RELA BRD2 TNIP2 CD302 ANGPTL4 GJA8 HLCS MUC3A RHO CERT1 HLA-E RPL7 KLF5 P2RY12 COL2A1 HCRTR1 BST2
STOM SEMG1 RAMP3 SCN9A EFNA1 VIP MT-CO1 MEP1B TRD HIC1 BNC2 ATP7B SYT10 LILRB2 CEBPA KAT5 MUC1 CLTRN RPE65 FCGR1A CYP2E1 TRPV1 OR2J3 STAT3 CAST
HLA-DQB1 TERT AR LRP6 AIFM3 IDH3B DMD TDP1 ENPP7 DPYSL2 ABCB1 RNU1-4 DSG1 BMP4 DGKB SLC10A2 TNFSF13B MTOR CXCR2 MTM1 SLCO1B1 KIT AGT WFDC12 FMO3
DRD1 PLOD1 PRKAG2 FTL CYP17A1 ACAN UTS2R SLC25A13 CD247 KCNMA1 SLC7A2 FEN1 GLTP LTB4R NMU GALNT13 HNRNPD PHETA1 RB1 KCNH2 CYP1A2 TAS1R3 FLT3 SRRM1 TMPRSS11A
ABCC2 AGRN HMGN2 CYP7B1 MMP20 YY1 GYS1 RHOA G6PD SKI TF TK1 MLST8 AICDA LIPC SERBP1 F11 HUWE1 MTMR2 ZG16B NFKB1 ABCD2 DCLRE1C SLC40A1 DAOA
RNPEP CMA1 MPG ETF1 ACY1 HDAC4 BAAT FOSL1 GOLGA4 PLAT SLC38A2 PDE6A BCL2L11 OXTR PSKH1 CDC37 APP SLC7A4 MRC1 RXFP1 KLF15 LRP8 SLC28A2 HSD17B1 GBA1
NHEJ1 TACSTD2 UTS2 LIG4 AFG3L2 ELAVL1 RAB1A EPB41 E2F1 GALNT12 RHCE THBS1 TUBB3 BEST1 CUL1 SNCAIP MCCC2 S100A11 SLC3A1 DPP4 CACNA1D TRIM63 GRIN2B NPY1R GRK5
BLM UNG ICAM1 IL10RA FAP SMN1 TOP1 KCTD11 BCL2L1 SLC1A6
